# hereditary spastic paraplegia 9A

Organism: Saccharomyces cerevisiae S288C
Source: Alliance of Genome Resources disease annotations
Evidence codes: IEA electronic annotation

A hereditary spastic paraplegia that has material basis in autosomal dominant heterozygous mutation in the ALDH18A1 gene on chromosome 10q24.

Associated genes (1):
- PRO2 (glutamate-5-semialdehyde dehydrogenase): implicated via orthology, IEA based on ALDH18A1 (Hsa)

Identifier: DOID:0110824
Synonyms: AD-SPG9A; autosomal dominant complex spastic paraplegia type 9A; autosomal dominant spastic paraparesis; autosomal dominant spastic paraplegia 9A; bilateral cataracts, gastroesophageal reflux, and spastic paraparesis with amyotrophy; cataracts, motor neuronopathy, short stature and skeletal abnormalities
Parent terms: is a autosomal dominant disease; is a hereditary spastic paraplegia; is a cataract; is a Growth Disorders
